expressivity
Homo sapiens, Harmonizome dataset GeneRIF Biological Term Annotations

Set type: biological term
Association: gene-biological term associations from literature-supported statements describing functions of genes
Measurement: association by literature curation

Genes (26):
- C3 (complement C3)
- CFHR5 (complement factor H related 5)
- CNOT3 (CCR4-NOT transcription complex subunit 3)
- CRYAB (crystallin alpha B)
- EFEMP1 (EGF-like fibulin extracellular matrix protein 1)
- ELOVL4 (ELOVL fatty acid elongase 4)
- FOXC2 (forkhead box C2)
- GJA8 (gap junction protein alpha 8)
- KCNQ1 (potassium voltage-gated channel subfamily Q member 1)
- LMNA (lamin A/C)
- LPAR6 (lysophosphatidic acid receptor 6)
- MC4R (melanocortin 4 receptor)
- MT-ND4 (mitochondrially encoded NADH dehydrogenase 4)
- NF1 (neurofibromin 1)
- NR5A1 (nuclear receptor subfamily 5 group A member 1)
- PKP2 (plakophilin 2)
- PRNP (prion protein (Kanno blood group))
- PRPF31 (pre-mRNA processing factor 31)
- RBFOX1 (RNA binding fox-1 homolog 1)
- SDHB (succinate dehydrogenase complex iron sulfur subunit B)
- SDHD (succinate dehydrogenase complex subunit D)
- SNAP29 (synaptosome associated protein 29)
- SOS1 (SOS Ras/Rac guanine nucleotide exchange factor 1)
- TBX4 (T-box transcription factor 4)
- TP53 (tumor protein p53)
- TWIST1 (twist family bHLH transcription factor 1)
